GO term: pyruvate transmembrane transporter activity
Species: Candida albicans SC5314
Database: Gene Ontology annotations
Description: Enables the transfer of pyruvate, 2-oxopropanoate, from one side of a membrane to the other.
Identifier: GO:0050833
Parent terms: is a monocarboxylic acid transmembrane transporter activity
Aspect: molecular function
Evidence codes: IBA biological aspect of ancestor

Genes annotated directly (2):
- CAALFM_C302620CA (pyruvate transporter): enables, IBA
- CAALFM_CR08610WA (mitochondrial pyruvate carrier): enables, IBA
